Organism: Homo sapiens
Source: Harmonizome dataset HPO Gene-Disease Associations
Set type: phenotype
Association: gene-phenotype associations by mapping disease genes to disease phenotypes
Measurement: association by data aggregation

Genes (44):
- CDKN2C (cyclin dependent kinase inhibitor 2C)
- ALX3 (ALX homeobox 3)
- MT-CO3 (mitochondrially encoded cytochrome c oxidase III)
- LEMD3 (LEM domain containing 3)
- KLLN (killin, p53 regulated DNA replication inhibitor)
- SDHB (succinate dehydrogenase complex iron sulfur subunit B)
- CYP27A1 (cytochrome P450 family 27 subfamily A member 1)
- VANGL1 (VANGL planar cell polarity protein 1)
- CDKN1B (cyclin dependent kinase inhibitor 1B)
- GNA11 (G protein subunit alpha 11)
- AKT1 (AKT serine/threonine kinase 1)
- ABCC6 (ATP binding cassette subfamily C member 6)
- SDHD (succinate dehydrogenase complex subunit D)
- MT-ND6 (mitochondrially encoded NADH dehydrogenase 6)
- MT-TS2 (mitochondrially encoded tRNA serine 2 (AGU/C))
- APC (APC regulator of Wnt signaling pathway)
- NR4A2 (nuclear receptor subfamily 4 group A member 2)
- FUZ (fuzzy planar cell polarity protein)
- MT-TP (mitochondrially encoded tRNA proline)
- MT-ND5 (mitochondrially encoded NADH dehydrogenase 5)
- MEN1 (menin 1)
- CDKN1A (cyclin dependent kinase inhibitor 1A)
- MT-CO1 (mitochondrially encoded cytochrome c oxidase I)
- LIPA (lipase A, lysosomal acid type)
- DDIT3 (DNA damage inducible transcript 3)
- CDKN2B (cyclin dependent kinase inhibitor 2B)
- PTEN (phosphatase and tensin homolog)
- SPRED1 (sprouty related EVH1 domain containing 1)
- AP2S1 (adaptor related protein complex 2 subunit sigma 1)
- MT-ND4 (mitochondrially encoded NADH dehydrogenase 4)
- MT-TL1 (mitochondrially encoded tRNA leucine 1 (UUA/G))
- VANGL2 (VANGL planar cell polarity protein 2)
- MT-TH (mitochondrially encoded tRNA histidine)
- MT-TQ (mitochondrially encoded tRNA glutamine)
- MT-TF (mitochondrially encoded tRNA phenylalanine)
- SDHC (succinate dehydrogenase complex subunit C)
- MT-TK (mitochondrially encoded tRNA lysine)
- MT-TS1 (mitochondrially encoded tRNA serine 1 (UCN))
- LMNA (lamin A/C)
- MT-CO2 (mitochondrially encoded cytochrome c oxidase II)
- FLCN (folliculin)
- MT-ND1 (mitochondrially encoded NADH dehydrogenase 1)
- PIK3CA (phosphatidylinositol-4,5-bisphosphate 3-kinase catalytic subunit alpha)
- MT-TW (mitochondrially encoded tRNA tryptophan)

Gene list: lipomatous tumor
A cell type benign neoplasm that is composed of lipocytes. (Human Disease Ontology, DOID_3315)
Link: http://compbio.charite.de/hpoweb/showterm?id=HP:0012031
